Set: erythrocyte development (GO:0048821)
Species: Danio rerio
Database: FishEnrichr library GO Biological Process 2018
Set type: genes annotated to a Gene Ontology biological process

Genes (37):
- adnp2a (ADNP homeobox 2a)
- adnp2b (ADNP homeobox 2b)
- adnpa (activity dependent neuroprotector homeobox a)
- adnpb (activity dependent neuroprotector homeobox b)
- akap10 (A-kinase anchoring protein 10)
- alas2 (5'-aminolevulinate synthase 2)
- bdh2 (3-hydroxybutyrate dehydrogenase 2)
- clpxa (caseinolytic mitochondrial matrix peptidase chaperone subunit Xa)
- eif1axb (eukaryotic translation initiation factor 1A X-linked b)
- epoa (erythropoietin a)
- epob (erythropoietin b)
- etv7 (ETS variant transcription factor 7)
- fech (ferrochelatase)
- gata1a (GATA binding protein 1a)
- gata2a (GATA binding protein 2a)
- klf3 (KLF transcription factor 3)
- klf6a (KLF transcription factor 6a)
- kmt2a (lysine methyltransferase 2A)
- lmo2 (LIM domain only 2 (rhombotin-like 1))
- melk (maternal embryonic leucine zipper kinase)
- pink1 (PTEN induced kinase 1)
- ptpn9a (protein tyrosine phosphatase non-receptor type 9a)
- rpl11 (ribosomal protein L11)
- rps14 (ribosomal protein S14)
- rps19 (ribosomal protein S19)
- rps29 (ribosomal protein S29)
- sec23b (SEC23 homolog B, coat complex II component)
- slc25a37 (solute carrier family 25 member 37)
- slc48a1b (solute carrier family 48 member 1b)
- smim1 (small integral membrane protein 1)
- spi1b (Spi-1 proto-oncogene b)
- sptb (spectrin, beta, erythrocytic)
- stat5a (signal transducer and activator of transcription 5a)
- tal1 (T-cell acute lymphocytic leukemia 1)
- tbx16 (T-box transcription factor 16)
- tert (telomerase reverse transcriptase)
- tp53 (tumor protein p53)
